# TG(24:1(15Z)/18:1(11Z)/20:4(8Z,11Z,14Z,17Z))

Organism: Homo sapiens
Source: Harmonizome dataset HMDB Metabolites of Enzymes
Set type: metabolite
Association: protein-metabolite associations by manual literature curation
Measurement: association by literature curation

Genes (34):
- CPT1B (carnitine palmitoyltransferase 1B)
- DGAT2 (diacylglycerol O-acyltransferase 2)
- P4HB (prolyl 4-hydroxylase subunit beta)
- CES1 (carboxylesterase 1)
- CEL (carboxyl ester lipase)
- MOGAT3 (monoacylglycerol O-acyltransferase 3)
- APOB (apolipoprotein B)
- LIPF (lipase F, gastric type)
- CETP (cholesteryl ester transfer protein)
- MTTP (microsomal triglyceride transfer protein)
- MGLL (monoglyceride lipase)
- LIPC (lipase C, hepatic type)
- APOA5 (apolipoprotein A5)
- PNLIPRP1 (pancreatic lipase related protein 1)
- CD36 (CD36 molecule (CD36 blood group))
- APOA4 (apolipoprotein A4)
- PNPLA4 (patatin like domain 4, phospholipase and triacylglycerol lipase)
- MOGAT1 (monoacylglycerol O-acyltransferase 1)
- SLC27A1 (solute carrier family 27 member 1)
- PNLIP (pancreatic lipase)
- DGAT1 (diacylglycerol O-acyltransferase 1)
- MOGAT2 (monoacylglycerol O-acyltransferase 2)
- LIPE (lipase E, hormone sensitive type)
- APOC3 (apolipoprotein C3)
- APOE (apolipoprotein E)
- LIPG (lipase G, endothelial type)
- PNLIPRP2 (pancreatic lipase related protein 2 (gene/pseudogene))
- APOA1 (apolipoprotein A1)
- CPT2 (carnitine palmitoyltransferase 2)
- CPT1A (carnitine palmitoyltransferase 1A)
- LIPA (lipase A, lysosomal acid type)
- PNPLA3 (patatin like domain 3, 1-acylglycerol-3-phosphate O-acyltransferase)
- PLB1 (phospholipase B1)
- LPL (lipoprotein lipase)

Link: http://www.hmdb.ca/metabolites/HMDB52072
